GOBP_RESPONSE_TO_TUMOR_CELL
Mus musculus, MSigDB 2026.2.Mm, GO biological process

response to tumor cell

Exact source: GO:0002347

Members (60):
- Il12b (interleukin 12b)
- Gsdme (gasdermin E)
- Prdx2 (peroxiredoxin 2)
- Nectin2 (nectin cell adhesion molecule 2)
- Fbxo38 (F-box protein 38)
- Lao1 (L-amino acid oxidase 1)
- Mapk3 (mitogen-activated protein kinase 3)
- Prf1 (perforin 1 (pore forming protein))
- Adam15 (ADAM metallopeptidase domain 15)
- Il4i1 (interleukin 4 induced 1)
- Klhl22 (kelch-like 22)
- Kctd9 (potassium channel tetramerisation domain containing 9)
- Txnip (thioredoxin interacting protein)
- Rela (Rela proto-oncogene, NFKB subunit)
- Pvr (poliovirus receptor)
- Hmgb1 (high mobility group box 1)
- Tgfb1 (transforming growth factor, beta 1)
- Ufl1 (UFM1 specific ligase 1)
- Gzmc (granzyme C)
- Prkaa1 (protein kinase, AMP-activated, alpha 1 catalytic subunit)
- Rbms3 (RNA binding motif, single stranded interacting protein)
- Cd274 (CD274 antigen)
- Notch2 (notch 2)
- Lag3 (lymphocyte-activation gene 3)
- Spi1 (Spi-1 proto-oncogene)
- Igfbpl1 (insulin-like growth factor binding protein-like 1)
- Crtam (cytotoxic and regulatory T cell molecule)
- 4930438A08Rik (RIKEN cDNA 4930438A08 gene)
- Ulbp1 (UL16 binding protein 1)
- Slc22a13 (solute carrier family 22 (organic cation transporter), member 13)
- Hnmt (histamine N-methyltransferase)
- Xcl1 (chemokine (C motif) ligand 1)
- Cd160 (CD160 antigen)
- Cd40lg (CD40 ligand)
- Klrk1 (killer cell lectin-like receptor subfamily K, member 1)
- Klre1 (killer cell lectin-like receptor family E member 1)
- Pdcd1 (programmed cell death 1)
- Btla (B and T lymphocyte associated)
- Usp5 (ubiquitin specific peptidase 5 (isopeptidase T))
- Nkg7 (natural killer cell group 7 sequence)
- Ahr (aryl-hydrocarbon receptor)
- Tnfrsf14 (tumor necrosis factor receptor superfamily, member 14 (herpesvirus entry mediator))
- Ywhag (tyrosine 3-monooxygenase/tryptophan 5-monooxygenase activation protein, gamma polypeptide)
- Hrg (histidine-rich glycoprotein)
- Il12a (interleukin 12a)
- Havcr2 (hepatitis A virus cellular receptor 2)
- Dlec1 (deleted in lung and esophageal cancer 1)
- Hspd1 (heat shock protein 1 (chaperonin))
- Muc4 (mucin 4)
- Laptm5 (lysosomal-associated protein transmembrane 5)
- Plk5 (polo like kinase 5)
- Abi3 (ABI family member 3)
- Gzmb (granzyme B)
- Klf4 (Kruppel-like transcription factor 4 (gut))
- Ceacam1 (CEA cell adhesion molecule 1)
- Notch1 (notch 1)
- Cd226 (CD226 antigen)
- Mr1 (major histocompatibility complex, class I-related)
- Cd24a (CD24a antigen)
- Dapk1 (death associated protein kinase 1)
